Organism: Macaca mulatta
Source: Gene Ontology annotations
Aspect: molecular function
Evidence codes: IBA biological aspect of ancestor; IEA electronic annotation

Genes annotated directly (1):
- SC5D (sterol-C5-desaturase): enables, IBA; IEA

GO term: delta7-sterol 5(6)-desaturase activity
Catalysis of the reaction: a Delta(7)-sterol + 2 Fe(II)-[cytochrome b5] + O2 + 2 H+ = a Delta(5),Delta(7)-sterol + 2 Fe(III)-[cytochrome b5] + 2 H2O.
Identifier: GO:0050046
Synonyms: lathosterol oxidase activity
Parent terms: is a sterol desaturase activity
